ADGRA2 (Homo sapiens): relations recorded in MSigDB transcription factor motif sets

ADGRA2 has its expression controlled by ESRRA; ETS2; HNF4A; LEF1; NR2F2; PITX2; PPARG; TCF3; ZEB1.